Organism: Mus musculus (genes given as human orthologs)
Source: Harmonizome dataset MPO Gene-Phenotype Associations
Set type: phenotype
Association: gene-phenotype associations from phenotyping studies of knockout mice
Measurement: association by various assays depending on phenotype

Genes (11):
- CDK4 (cyclin dependent kinase 4)
- CEBPB (CCAAT enhancer binding protein beta)
- CSF2 (colony stimulating factor 2)
- CYP19A1 (cytochrome P450 family 19 subfamily A member 1)
- FADS2 (fatty acid desaturase 2)
- FZD4 (frizzled class receptor 4)
- GHR (growth hormone receptor)
- GJA1 (gap junction protein alpha 1)
- PGR (progesterone receptor)
- TSHR (thyroid stimulating hormone receptor)
- UBE3A (ubiquitin protein ligase E3A)

Gene list: impaired luteinization
atypical transformation of the mature ovarian follicle and its theca interna into a corpus luteum after ovulation (Mammalian Phenotype Ontology, MP_0003356)
Link: http://www.informatics.jax.org/searches/Phat.cgi?id=MP:0003356
